Toll Like Receptor 9 (TLR9) Cascade
Homo sapiens, Harmonizome dataset Reactome Pathways 2014

Link: http://www.reactome.org/PathwayBrowser/#/R-HSA-168138
Set type: pathway

Genes (92):
- AGER (advanced glycosylation end-product specific receptor)
- APP (amyloid beta precursor protein)
- ATF1 (activating transcription factor 1)
- ATF2 (activating transcription factor 2)
- CDK1 (cyclin dependent kinase 1)
- CHUK (component of inhibitor of nuclear factor kappa B kinase complex)
- CREB1 (cAMP responsive element binding protein 1)
- DHX36 (DEAH-box helicase 36)
- DHX9 (DExH-box helicase 9)
- DUSP3 (dual specificity phosphatase 3)
- DUSP4 (dual specificity phosphatase 4)
- DUSP6 (dual specificity phosphatase 6)
- DUSP7 (dual specificity phosphatase 7)
- ECSIT (ECSIT signaling integrator)
- EEA1 (early endosome antigen 1)
- ELK1 (ETS transcription factor ELK1)
- FOS (Fos proto-oncogene, AP-1 transcription factor subunit)
- HMGB1 (high mobility group box 1)
- IKBKB (inhibitor of nuclear factor kappa B kinase subunit beta)
- IKBKG (inhibitor of nuclear factor kappa B kinase regulatory subunit gamma)
- IL6 (interleukin 6)
- IL6R (interleukin 6 receptor)
- IL6ST (interleukin 6 cytokine family signal transducer)
- IRAK1 (interleukin 1 receptor associated kinase 1)
- IRAK2 (interleukin 1 receptor associated kinase 2)
- IRAK4 (interleukin 1 receptor associated kinase 4)
- IRF7 (interferon regulatory factor 7)
- JAK1 (Janus kinase 1)
- JAK2 (Janus kinase 2)
- JUN (Jun proto-oncogene, AP-1 transcription factor subunit)
- MAP2K1 (mitogen-activated protein kinase kinase 1)
- MAP2K2 (mitogen-activated protein kinase kinase 2)
- MAP2K3 (mitogen-activated protein kinase kinase 3)
- MAP2K4 (mitogen-activated protein kinase kinase 4)
- MAP2K6 (mitogen-activated protein kinase kinase 6)
- MAP2K7 (mitogen-activated protein kinase kinase 7)
- MAP3K1 (mitogen-activated protein kinase kinase kinase 1)
- MAP3K7 (mitogen-activated protein kinase kinase kinase 7)
- MAPK1 (mitogen-activated protein kinase 1)
- MAPK10 (mitogen-activated protein kinase 10)
- MAPK11 (mitogen-activated protein kinase 11)
- MAPK14 (mitogen-activated protein kinase 14)
- MAPK3 (mitogen-activated protein kinase 3)
- MAPK7 (mitogen-activated protein kinase 7)
- MAPK8 (mitogen-activated protein kinase 8)
- MAPK9 (mitogen-activated protein kinase 9)
- MAPKAPK2 (MAPK activated protein kinase 2)
- MAPKAPK3 (MAPK activated protein kinase 3)
- MEF2A (myocyte enhancer factor 2A)
- MEF2C (myocyte enhancer factor 2C)
- MYD88 (MYD88 innate immune signal transduction adaptor)
- NFKB1 (nuclear factor kappa B subunit 1)
- NFKB2 (nuclear factor kappa B subunit 2)
- NFKBIA (NFKB inhibitor alpha)
- NFKBIB (NFKB inhibitor beta)
- NOD1 (nucleotide binding oligomerization domain containing 1)
- NOD2 (nucleotide binding oligomerization domain containing 2)
- PELI1 (pellino E3 ubiquitin protein ligase 1)
- PELI2 (pellino E3 ubiquitin protein ligase family member 2)
- PELI3 (pellino E3 ubiquitin protein ligase family member 3)
- PIK3C3 (phosphatidylinositol 3-kinase catalytic subunit type 3)
- PIK3R4 (phosphoinositide-3-kinase regulatory subunit 4)
- PPP2CA (protein phosphatase 2 catalytic subunit alpha)
- PPP2CB (protein phosphatase 2 catalytic subunit beta)
- PPP2R1A (protein phosphatase 2 scaffold subunit Aalpha)
- PPP2R1B (protein phosphatase 2 scaffold subunit Abeta)
- PPP2R5D (protein phosphatase 2 regulatory subunit B'delta)
- PTPN11 (protein tyrosine phosphatase non-receptor type 11)
- RBSN (rabenosyn, RAB effector)
- RELA (RELA proto-oncogene, NF-kB subunit)
- RIPK2 (receptor interacting serine/threonine kinase 2)
- RPS27A (ribosomal protein S27a)
- RPS6KA1 (ribosomal protein S6 kinase A1)
- RPS6KA2 (ribosomal protein S6 kinase A2)
- RPS6KA3 (ribosomal protein S6 kinase A3)
- RPS6KA5 (ribosomal protein S6 kinase A5)
- S100A12 (S100 calcium binding protein A12)
- S100B (S100 calcium binding protein B)
- SAA1 (serum amyloid A1)
- TAB1 (TGF-beta activated kinase 1 (MAP3K7) binding protein 1)
- TAB2 (TGF-beta activated kinase 1 (MAP3K7) binding protein 2)
- TAB3 (TGF-beta activated kinase 1 (MAP3K7) binding protein 3)
- TLR7 (toll like receptor 7)
- TLR8 (toll like receptor 8)
- TLR9 (toll like receptor 9)
- TRAF6 (TNF receptor associated factor 6)
- TYK2 (tyrosine kinase 2)
- UBA52 (ubiquitin A-52 residue ribosomal protein fusion product 1)
- UBB (ubiquitin B)
- UBC (ubiquitin C)
- UBE2N (ubiquitin conjugating enzyme E2 N)
- UBE2V1 (ubiquitin conjugating enzyme E2 V1)
